Organism: Homo sapiens
Source: ChEA3 tissue library, hematopoietic
Content: genes co-expressed with the factor in samples of this tissue

Co-expressed genes (299):
TCF3, LOC440461, PRKCG, AEBP1, BACH2, NIBAN3, DTX1, NUDT19P4, PTTG2, ASH2LP1, SYVN1, PAX5, PRB1, OR52B5P, HIP1R, PITPNM2, IGKV2OR2-10, AC131097.4, SEC63P1, IGHM, ATP2A3, ZHX2, CDC25B, BCL7A, ENTPD8,
LAMA5, TCL1A, FAM25G, CCDC102A, CD72, MTCO2P27, CH507-9B2.2, KREMEN2, TTC7A, RP11-252P18.1, FCRL1, PAIP1P1, RCSD1, KLHL14, CALML6, RAG1, RP11-927P21.8, WASF1, PIK3C2B, RP11-157F24.1, FAM53B, RNF224, MAFA, ABCA7, RASAL1,
ADAM23, AHDC1, RASGEF1C, UTS2R, TNK2, PLEKHA2, INTS1, CD22, SNRPGP18, NSUN6, MLXIP, CD19, MYO18A, IQSEC3P1, SBF1, NAV1, PFKL, TP53I13, CDKN2A, TLE5, NTN3, NFATC4, IKZF1, EBF1, ARHGAP17,
BCR, AC104650.1, CD24, RUBCNL, AMN, PFN1P4, CTC-436K13.4, ZNF296, DGKD, TUBB1P1, SLC34A3, RP11-435I3.1, TRAJ7, TOP2B, SPPL2B, CICP22, ADARB1, PIK3CD, TRAJ14, DEPP1, TRABD, SPIB, CFAP73, GRAPL, RP11-796L2.1,
RASGRP2, MTMR1, GOLM2P1, AFF3, N4BP3, TBC1D10C, RP11-12J10.3, SMARCA4, CIITA, LEF1, CDC42BPG, AC079150.2, IQSEC1, IGLJ6, OPRL1, DBH, IGLJ1, IGHVII-78-1, HCFC1, SKOR1, CD79A, RPL23AP63, IGHJ1P, NOP53, RP11-294C11.5,
CCSAP, CDH24, FSCN2, TRAJ24, IKZF2, SPTBN1, TUBB1P2, DOK3, ARHGEF18, IGHV5-78, TSBP1, ACTG1P21, GCSAM, PLXNB1, AKAP12, UHRF1, MYBPC2, CARD11, FBRSL1, EIF2S2P4, RPS21P4, KIF12, LIMD2, RAG2, NEIL1,
GPSM1, BAHCC1, PFN1P8, RP11-950K24.2, MLH1, TRAJ39, MAPKBP1, PRMT1P1, GPR152, TRAJ29, MPRIP, RP11-618I10.3, SIT1, IGHJ3P, SRRM2, RP11-24M17.3, TEP1, KMT2D, PTMA, SAFB, TRAJ52, TRAJ26, LCN8, WDR89, HNRNPA0,
GRAMD4, PCDH9, TRAJ1, NUMA1, DDX42, SELENOO, RP11-395B20.2, PRR12, DOT1L, ZNF608, RP11-40A7.2, TTYH3, GRK2, RHOXF1, RPL29P23, ARHGAP33, SEPTIN9, PFN1P2, POU2AF1, BTG2, RP11-216L13.21, TRAJ5, NKX6-3, PCNX3, KLC2,
MTA1, NKX2-4, FAM25BP, MAPK8IP3, ILF3, SOAT1, MKNK2, KYNUP3, FPGS, ZNF316, H1-9P, SLC44A2, TRAJ2, SCAF1, CRAMP1, PRRC2A, TXNDC2, ARHGAP5, CSK, REPIN1, PPP2R3B, CARMIL2, FSTL5, RWDD4, PPP1R9B,
LINGO3, RP11-472I20.5, H2AX, ZBTB18, MAZ, RPL18P13, MELTF, SHROOM2P1, ZNF775, GRAP, RP11-25C15.1, LRRC14B, NSMF, IGHVIII-2-1, MYO3A, CICP14, DLL3, RAPGEF1, GGA3, SYK, DDX54, CIC, MKI67, RP13-766D20.1, FCHO1,
KIFC1, GRID2IP, TRAJ17, DBN1, LMNB1, NOXA1, SCRIB, RPL36P4, IGHV8-51-1, SCN4A, KMT2B, CYFIP2, SYNE3, CHERP, H1-10, CERS1, PBXIP1, NEURL4, CSNK1G2, FZR1, IMPG1, MLN, TELO2, SH2B2, PROB1,
RPL23AP46, CD81, MIB2, RP11-404P21.8, PPP1R18, TRAJ13, TRAJ4, GLDC, TLR9, CXCR4, RAVER1, RBM42, CEP131, DUSP12, RIPOR1, USF2, KDM5C, SLC7A3, CYTH3, RP1-81D8.5, KLF16, RAPGEF5, CXXC5, TRAJ51

Transcription factor: FOXO6 (forkhead box O6)
